Organism: Homo sapiens
Source: Enrichr library CCLE Proteomics 2020
Set type: proteins with high abundance in a cell line or tissue by mass spectrometry
Resource: https://portals.broadinstitute.org/ccle

Genes (192):
A2M, ABCA7, ABL2, ABTB3, ACTN3, ACTR1A, AK5, AKAP7, ALDH8A1, ALS2CL, AMPD3, ANKRD13D, APBA1, APOBEC3C, AREL1, ARHGAP19, ARL2, ARPC1A, ATP6V1C2, BACE2, BHMT2, BIN3, BMERB1, C11orf68, C14orf119,
C4A, C7, CADPS, CCDC82, CCM2, CCNE2, CD200, CDC42EP3, CDK17, CDK5, CDKN3, CEP170, CEP44, CERK, CFAP100, CHMP7, CIBAR1, CIT, CLK2, CLMP, CNN2, COMMD4, CPEB3, CRYZL1, CTIF,
CYREN, DAPL1, DENND2B, DKK3, DNAH11, DNAH2, DNAL1, DNER, DOCK3, DONSON, DYNC2LI1, ECSCR, EEF2KMT, EIF5, ELAC1, ELK4, ENTPD4, EPHA10, ETV1, EVA1B, FAAP24, FABP4, FASTK, FEZ2, FOSL2,
FOXRED2, FRMD5, GANC, GCH1, GMNN, GPR158, HCFC2, HGS, HSD17B2, IFT88, IGLC2, IKZF3, ILK, INTS15, INTS6L, ITGAX, ITGB1BP1, ITIH3, ITPKA, ITSN1, KATNAL1, KIF26A, KLHL21, KLHL41, KLHL9,
KPNA3, LIMK1, LRRN1, LSM14B, MACIR, MAGI2, MAP3K11, MAP6, MINDY2, MMP14, MOSPD1, MT1E, MYH3, NABP1, NAPSA, NKIRAS1, NLRP10, NPHP3, NUDCD3, ODC1, PANK3, PDILT, PHLDB1, PIF1, PIK3R2,
PKD1, PLAUR, PLEKHG5, PLEKHO1, PPP1R12C, PPP2CB, PRODH2, PSTPIP2, PZP, RABL2B, RANGAP1, RAP1GDS1, RASSF1, RBM41, RBPJ, REEP2, REXO1, RFT1, RHOU, RRAGC, RWDD2B, SBF2, SCARA3, SEMA6D, SEPTIN3,
SEPTIN5, SERPINB2, SERPINC1, SFRP1, SH3BP4, SIK2, SIRAL1, SKA1, SLC16A6, SLC1A1, SLF2, SMTNL1, SPOPL, SRGAP3, STAM2, STK17B, SULT1B1, SYT11, TCEAL9, TLL2, TMEM47, TNFRSF13B, TOM1, TOPAZ1, TOR1AIP2,
TPP1, TRDMT1, TRIM3, TRIM32, TSG101, TSHZ1, UBE3D, UBXN8, UGT1A1, VAT1L, VEPH1, VPS37A, VPS41, XPA, ZNF35, ZNF606, ZNF749

Set: MDST8 LARGE INTESTINE TenPx03
